Organism: Homo sapiens
Source: Enrichr library CCLE Proteomics 2020
Set type: proteins with high abundance in a cell line or tissue by mass spectrometry
Resource: https://portals.broadinstitute.org/ccle

Genes (353):
ADAM15, ADAMTSL1, ADAT1, ADGRA3, ADH7, AHDC1, AKAP7, AKIRIN1, ALYREF, ANKLE1, ANLN, APOBEC3A, APOBEC3B, AREG, ARHGAP11A, ATAD3A, BAZ1A, BLTP1, BRD2, BRWD3, BTRC, BUB1, CAB39, CCAR2, CCDC82,
CCNA2, CDC20, CDCA4, CDH3, CEACAM7, CELF3, CENPL, CENPQ, CENPU, CEP131, CGAS, CHD8, CHD9, CHEK1, CHRAC1, CHSY3, CLDN7, CLP1, CNNM1, COPS2, COPS3, COPS6, COPS8, COX16, CP,
CPSF1, CRIP2, CRISP3, CSNK1G1, CSNK2A1, CTBP1, CUL3, CYP4V2, CYP7B1, DAGLA, DCAF4, DDX42, DDX43, DEDD, DEK, DHRS2, DHX15, DNTTIP1, DONSON, DSTYK, DUS2, DUSP14, EFEMP1, ELOA, ELOVL6,
EPHA2, EPHA6, EPHB2, EPHX4, EPM2AIP1, EPPK1, EPX, EREG, EYA3, FA2H, FAAP24, FAM110A, FAN1, FANCB, FANCD2, FANCI, FANCL, FASN, FBXL6, FEN1, FGFBP1, FGL2, FIRRM, FMC1, FOXA2,
FOXK2, FOXM1, GALNT7, GINS1, GINS4, GPS1, GUCY2C, GZF1, HACD1, HAT1, HDAC3, HELLS, HIF1A, HPSE, HRH1, HS6ST2, HSF1, HTRA3, IFFO1, IFT172, IL13RA1, INF2, IRS1, JMJD6, JRK,
KCNN4, KIF2C, KIF4A, KIF4B, KLHDC4, KNDC1, LARGE2, LCK, LCORL, LDOC1, LGALS3BP, LIG1, LRIF1, LRP4, LRR1, LRRC42, MAD2L1, MAEL, MAPK10, MAPK13, MAPK9, MAX, MB, MCL1, MCM2,
MCM3, MCM4, MCM5, MCM6, MCM7, MCM8, MCTP2, MED17, MED18, METTL1, METTL14, METTL18, METTL3, MIDEAS, MORC2, MORF4L1, MORF4L2, MROH1, MSH2, MSH6, MST1R, MSTN, MT1L, MTBP, MYO5C,
MYSM1, NAPRT, NCOR2, NELFA, NELFB, NELFCD, NFXL1, NKD2, NKX2-1, NME7, NOP9, NOVA2, NR1D1, NSD2, NUFIP1, NUSAP1, NXF2, OAT, OCIAD2, OLAH, ORC6, PAGE5, PAMR1, PAPOLA, PAQR3,
PCDH18, PCDHB13, PCDHB2, PCED1B, PCIF1, PCLAF, PCNA, PDE5A, PDLIM2, PEX13, PGAM2, PGM2L1, PHF19, PIAS1, PIGG, PIGW, PKMYT1, PLEC, PLK1, PMS1, POGK, POLA1, POLD1, POLD3, POLH,
POLR3B, POLR3C, POLR3F, PPP4C, PPP4R3B, PPP4R4, PRIM1, PRIM2, PRKCH, PRMT1, PROM2, PRPF39, PRR11, RAB11FIP1, RABAC1, RAC2, RAD51C, RAD54L, RARG, RASA1, RCOR1, RECQL4, RFC1, RFC2, RFC3,
RFC4, RFC5, RFX2, RHOF, RIF1, RPP21, RPS6KA4, RPS6KB2, RPUSD4, RTF1, RXRB, SART3, SBNO1, SCEL, SCNN1B, SEC14L1, SENP6, SFMBT1, SLC10A7, SLC16A3, SLC25A37, SLC35D1, SLC35F2, SLC39A4, SLC6A6,
SLC9A3, SLCO3A1, SLFN13, SLFN5, SMARCA5, SMARCAD1, SMG5, SMPDL3B, SMURF1, SNAPC2, SNAPC4, SNED1, SNRPB2, SPTB, SRBD1, SRPX2, SSB, SSRP1, ST18, STAC3, STAG3, STN1, SUPT16H, SURF2, SYCE1,
SYT1, SYTL1, SYTL5, SZT2, TAF1A, TCEANC2, TDG, TEDC1, TIGD2, TK1, TLL2, TMX1, TNFAIP2, TNNC2, TNS4, TOP1, TOP2A, TRMT10A, TRMT13, TSLIG3B, TSPAN1, TUBAL3, UBE2W, UBE3A, UBE3D,
UBR5, UBXN2B, UGT8, ULBP2, UQCC3, USP10, USP18, USP3, USP51, USP53, UTP3, UTY, UVSSA, VSTM2L, WDHD1, WDR45B, XAGE1A, XRCC5, XRCC6, XRN2, ZBED4, ZCCHC10, ZGPAT, ZMIZ2, ZNF185,
ZNF557, ZNF839, ZNHIT6

Set: NCIH358 LUNG TenPx06
